Cell type: Cancer stem cell, Undefined, Pancreatic adenocarcinoma
Species: Homo sapiens
Database: CellMarker 2.0
Papers: Isolation and biological analysis of tumor stem cells from pancreatic adenocarcinoma. World journal of gastroenterology 2008 (PMID 18609717)
Tissue: Undefined
Condition: Pancreatic adenocarcinoma

Marker genes (2):
- CD24 (CD24 molecule): experiment (PMID 18609717)
- CD44 (CD44 molecule (IN blood group)): experiment (PMID 18609717)
